# HLF

Organism: Homo sapiens
Source: Enrichr library DepMap CRISPR GeneDependency CellLines 2023
Set type: genes whose CRISPR knockout reduces the fitness of a cancer cell line
Resource: https://depmap.org/

Genes (185):
ARHGEF7, FGFR1, DDA1, DCTN1, PDK2, TIPRL, EXOC8, CDH2, GOLGA8N, OR4C46, HID1, FANCI, WDTC1, UFC1, ZNF593, RSPH9, SPTSSA, GOT2, GCN1, NISCH, UBR5, MED7, CUL2, THOC6, MT2A,
IER3IP1, QRICH1, NSMCE2, UCHL5, PC, NFYA, BET1, ZFC3H1, NACA2, PPL, MEMO1, STK11, SEPSECS, SOCS3, FERMT2, TRAF2, KRABD5, POGZ, STARD7, CSDE1, LST1, TRIM61, CEP85, AMY2A, CORO6,
KMT2D, ARPC2, STRIP1, SEPHS2, TRIP12, PSTK, FKBP1A, RABL2A, VCL, CTDNEP1, HSD3B1, FAAP20, RAB6A, EIF2AK4, RBM10, CAND1, CEP131, PSME2, RTN3, BRI3, USE1, ESCO2, RPP25L, PIK3R4, ENO1,
ALG10B, KGD4, ZNF273, AQP7, RIPK3, BRAP, HSP90AB1, DMRTA2, NCKAP1, SAMD4B, SLC35B2, FBLIM1, SAP130, ITGB5, SPAG5, PFDN4, MARK2, TOX4, SMARCA2, BAP1, RHOG, CADM4, NDE1, VPS4A, INTS10,
ELMO2, ASPM, ASNS, PTK2, CDC25B, KIF18B, KRAS, ZBTB12, SOCS5, LGALS9, OTUD5, DUXA, HNRNPA1L2, USP18, LTB4R, TADA2A, MANF, MED24, LRRC37A2, TMSB10, AGAP9, ITGAV, H3C4, BRCA2, LCMT1,
PRRC2A, ZC3H3, CRYGD, PDCD5, GLUL, YAP1, ZFP36L2, WAC, INTS14, EEFSEC, TACC3, XYLT2, NDUFA13, B3GAT3, UBE2V1, ZNF322, CERS2, ANKRD65, ZNF468, KIAA1143, VTI1B, OR10A4, LLPH, HOXC10, PKN2,
HNRNPA1, AAAS, KIF14, NUP58, KRT33A, PRDM10, TWF1, INTS15, MED19, CWC25, H2BC3, ELAVL1, TLN1, ZNF658, ILK, SGPP1, ACKR4, SINHCAF, OR6C6, KIFBP, FOXO3B, NR2C2AP, H2AC8, SPATA31A7, HNF1B,
YPEL1, LMNA, OR4N2, TBC1D10C, UBE2S, SSBP3, NUP35, ARHGAP11A, VCF2, DDN
